Perrault syndrome 2
Drosophila melanogaster, Alliance of Genome Resources disease annotations

A Perrault syndrome that is characterized by sensorineural deafness in both males and females that has material basis in compound heterozygous mutation in the HARS2 gene on chromosome 5q31.

Identifier: DOID:0061117
Synonyms: PRLTS2
Parent terms: is a Perrault syndrome
Evidence codes: IEA electronic annotation

Associated genes (1):
- HisRS (Histidyl-tRNA synthetase): implicated via orthology, IEA based on HARS2 (Hsa)
